Organism: Homo sapiens
Source: Harmonizome dataset PFOCR Pathway Figure Associations 2023
Set type: pathway

Genes (43):
SKP2, CDK2, MDM2, NOTCH2, CREBBP, NUMB, TP53BP1, IGFBP3, MGMT, CHEK1, CCNA2, UBC, ATR, XRCC6, CCND1, FBXW7, RPA2, XPA, XRCC4, ATM, BRCA1, PCNA, CASP8, RAD51, RFC1,
PRKDC, ESR1, MSH2, RPA1, TP53, ERBB4, AR, E2F1, NOTCH1, RB1, JAG1, PTEN, SMARCA4, WRN, FANCA, CDKN1A, NOTCH3, EP300

Gene list: PMC3091413__F6
Results of pathway prediction and network modeling showing interactions between genes containing SNPs associated with risk for breast cancer and genes involved in the Notch signaling and other biological pathways (Pathway Figure Optical Character Recognition, )
Study: PMC3091413
Link: https://pfocr.wikipathways.org/figures/PMC3091413__F6.html
